Organism: Homo sapiens
Source: Enrichr library PheWeb 2019
Set type: genes mapped to variants associated with a trait
Resource: http://pheweb.sph.umich.edu/

Genes (34):
- COPS5 (COP9 signalosome subunit 5)
- SERPINA5 (serpin family A member 5)
- EXD1 (exonuclease 3'-5' domain containing 1)
- RFTN1 (raftlin, lipid raft linker 1)
- CSPP1 (centrosome and spindle pole associated protein 1)
- ZFP64 (ZFP64 zinc finger protein)
- CALCR (calcitonin receptor)
- ARFGEF1 (ARF guanine nucleotide exchange factor 1)
- SERPINA4 (serpin family A member 4)
- MAFB (MAF bZIP transcription factor B)
- MCMDC2 (minichromosome maintenance domain containing 2)
- ARHGEF10L (Rho guanine nucleotide exchange factor 10 like)
- CDH5 (cadherin 5)
- C8orf44-SGK3 (C8orf44-SGK3 readthrough)
- SLC39A14 (solute carrier family 39 member 14)
- GABRB1 (gamma-aminobutyric acid type A receptor subunit beta1)
- NAALADL2 (N-acetylated alpha-linked acidic dipeptidase like 2)
- MAOA (monoamine oxidase A)
- RYR2 (ryanodine receptor 2)
- GNGT1 (G protein subunit gamma transducin 1)
- PLPPR1 (phospholipid phosphatase related 1)
- SLC19A3 (solute carrier family 19 member 3)
- MAOB (monoamine oxidase B)
- PPP1R42 (protein phosphatase 1 regulatory subunit 42)
- SGK3 (serum/glucocorticoid regulated kinase family member 3)
- NLN (neurolysin)
- NDP (norrin cystine knot growth factor NDP)
- FMN2 (formin 2)
- CSMD1 (CUB and Sushi multiple domains 1)
- CPA6 (carboxypeptidase A6)
- PFKM (phosphofructokinase, muscle)
- TCERG1 (transcription elongation regulator 1)
- CCL20 (C-C motif chemokine ligand 20)
- RASGRF2 (Ras protein specific guanine nucleotide releasing factor 2)

Set: Dermatochalasis
